Gene set: Waist-Hip Ratio
Species: Homo sapiens
Database: Enrichr library DisGeNET
Set type: genes associated with a disease
Resource: https://www.disgenet.org

Genes (121):
RSPO3, PEMT, SPOCK3, MDGA2, CMIP, MATK, TAFA2, CAMK1D, LINC01122, BTNL2, NT5DC2, MACROD2, CPEB4, SMAD6, GCH1, ACKR1, WDPCP, AFG2A, ACMSD, MTNR1B, ERBB3, OPCML, UGT2B7, PRM1, GDF5,
DCC, ZPR1, LNPK, EYA2, DSCAM, SNX10, WHRN, ZNRF3, PATJ, AUTS2, GREB1, RICTOR, RREB1, TENM4, NISCH, PTCSC2, KLF13, ANO10, HBBP1, CSMD1, HOXA11, CCR3, QPCTL, C8orf34, MBOAT7,
CLEC16A, ADAMTS9-AS2, KLKB1, HOXC12, NMU, DSCAM-IT1, ACKR2, SAMD13, TRIM66, PCSK2, COL4A1, LINC02135, C5orf67, CHRNA3, FAM13A, C16orf96, DNM3, GPC6, FTO, AGMO, HOXC4, PYROXD2, SGCZ, ANLN, FAM185BP,
CADM3-AS1, GPC5, SLC29A3, ABO, CACNA2D1, ZNF446, LINC00917, ARHGAP11A, ITGBL1, MVB12B, CDH4, TBX15, BCL2, MPRIP, TMEM229B, PBRM1, MOXD1, LINC01500, CAMK2A, SEMA5A, RASGEF1A, CNTN5, TSEN34, TOMM40, SFXN2,
GDAP1, HOXC5, MYH11, MIR99AHG, ITPR1, RFX7, DCST2, FBXL7, RABL3, MGMT, HECTD4, KCNK15-AS1, MACROD1, NBEAL1, RSU1, UMODL1, CCDC92, COBLL1, PEPD, NRXN3, KCNJ12
